Organism: Drosophila melanogaster
Source: Gene Ontology annotations
Aspect: biological process
Evidence codes: IBA biological aspect of ancestor

Genes annotated directly (1):
- Gart (GART trifunctional enzyme): involved in, IBA

Further genes annotated to more specific terms (1):
Aprt

GO term: adenine biosynthetic process
The chemical reactions and pathways resulting in the formation of adenine, 6-aminopurine, one of the five main bases found in nucleic acids and a component of numerous important derivatives of its corresponding ribonucleoside, adenosine.
Identifier: GO:0046084
Synonyms: adenine anabolism; adenine biosynthesis; adenine formation; adenine synthesis
Parent terms: is a purine nucleobase biosynthetic process; is a adenine metabolic process
Child terms with annotated genes: adenine salvage (1)
